MP_LACTATION_FAILURE
Mus musculus, MSigDB 2026.2.Mm, Mammalian Phenotype Ontology

mammary glands do not secrete milk after parturition

Exact source: MP:0010249

Members (16):
Agap2, Bsx, Tnfrsf11a, B4galt1, Slc6a3, Oxtr, Oas2, Tnfsf11, Dgat1, Ccnd1, Vgf, Elf5, Plg, Stat5a, Csn3, Gal
